Phenotype: HSN differentiation precocious
Species: Caenorhabditis elegans
Database: WormBase phenotype annotations
Description: Specialization of HSN precursor cells to mature HSN neurons occurs at an earlier stage of development compared to control.
Identifier: WBPhenotype:0000355
Parent terms: is a cell differentiation variant; is a precocious heterochronic variations

Genes whose perturbation gives this phenotype (3):
- egl-35: (allele) WB:WBVar00089680
- lin-42 (PAS domain-containing protein;Period protein homolog lin-42): (allele) WB:WBVar00089954
- F47F6.11 (ncRNA): (allele) WB:WBVar00089954
